GO term: receptor guanylyl cyclase signaling pathway
Species: Sus scrofa
Database: Gene Ontology annotations
Description: The series of molecular signals initiated by an extracellular ligand binding to a receptor on the surface of the target cell where the receptor possesses guanylyl cyclase activity, and converts GTP to cGMP upon activation, and ending with the regulation of a downstream cellular process, e.g. transcription.
Identifier: GO:0007168
Synonyms: receptor guanylate cyclase signaling pathway; receptor guanylyl cyclase signalling pathway
Parent terms: is a enzyme-linked receptor protein signaling pathway
Aspect: biological process
Evidence codes: IBA biological aspect of ancestor; IEA electronic annotation; ISS sequence or structural similarity

Genes annotated directly (8):
- NPR1 (natriuretic peptide receptor 1): involved in, IBA; IEA
- GUCY2D (guanylate cyclase 2D, retinal): involved in, IBA
- GUCY2C (guanylate cyclase 2C): involved in, IBA
- NPPC (natriuretic peptide C): involved in, ISS; IBA; IEA
- NPR2 (natriuretic peptide receptor 2): involved in, IBA; IEA
- NPPA (natriuretic peptide A): involved in, IBA; IEA; ISS
- A0A8W4FHF6: involved in, IBA
- NPPB (natriuretic peptide B): involved in, ISS; IBA; IEA
